Organism: Homo sapiens
Source: Orphanet rare diseases and associated genes

Associated genes (1):
- SETBP1 (SET binding protein 1): disease-causing germline mutation(s) (gain of function), PMID:20436468 PMID:21371013

Disease: Schinzel-Giedion syndrome
A rare multiple congenital anomalies/dysmorphic syndrome characterized by a distinctive facial dysmorphism, hydronephrosis, severe developmental delay, typical skeletal malformations, and genital and cardiac anomalies.
Identifier: ORPHA:798
Parent terms: is a Multiple congenital anomalies/dysmorphic syndrome-intellectual disability; is a Syndromic renal or urinary tract malformation; is a Genetic multiple congenital anomalies/dysmorphic syndrome-intellectual disability; is a Polymalformative genetic syndrome with increased risk of developing cancer
